2,4-Dinitrophenol
Homo sapiens, Harmonizome dataset CTD Gene-Chemical Interactions

A dinitrophenol having the nitro groups at the 2- and 4-positions. (Chemical Entities of Biological Interest Ontology, CHEBI_42017)

Link: http://ctdbase.org/detail.go?type=chem&acc=D019297
Set type: chemical
Association: gene-chemical associations by manual literature curation
Measurement: association by literature curation

Genes (7):
- APP (amyloid beta precursor protein)
- CYP1A1 (cytochrome P450 family 1 subfamily A member 1)
- CYP1A2 (cytochrome P450 family 1 subfamily A member 2)
- GNRHR (gonadotropin releasing hormone receptor)
- GPX4 (glutathione peroxidase 4)
- KCNJ11 (potassium inwardly rectifying channel subfamily J member 11)
- SLC5A6 (solute carrier family 5 member 6)
